Organism: Caenorhabditis elegans
Source: TF2DNA, genes with a predicted binding site upstream (part 1 of 3)

Predicted targets (7034):
21ur-11429 21ur-12337 21ur-13277 21ur-13395 21ur-14437 21ur-14670 21ur-14777 21ur-14945 21ur-15319 21ur-15540 21ur-181 21ur-2108 aagr-1 aagr-4 aak-1 aakb-1 aat-2 aat-4 aat-5 aat-7 aat-8 aat-9 aatf-1 abce-1 abch-1
abcx-1 abf-4 abhd-11.1 abhd-11.2 abhd-12 abhd-5.2 abi-1 abl-1 abt-4 abt-6 abtm-1 abts-2 abu-1 abu-13 abu-2 abu-3 abu-5 AC3.5 AC8.10 AC8.12 AC8.3 AC8.7 acbp-5 acbp-6 acc-4
acd-2 acdh-1 acdh-5 acdh-6 acdh-7 ace-2 acl-1 acl-6 acl-7 acly-1 acly-2 aco-2 acox-1.1 acox-1.2 acox-1.5 acp-1 acp-3 acp-6 acp-7 acr-15 acr-17 acr-21 acr-24 acr-25 acr-6
acs-10 acs-12 acs-19 acs-20 acs-21 acs-22 acs-24 acs-5 act-1 act-3 actl-1 acy-2 ada-2 adh-5 adm-4 ador-1 ads-1 adsl-1 aex-4 aexr-2 aff-1 affl-2 agt-2 agxt-1 AH9.1
ahcy-1 aho-3 ahsa-1 ain-1 ain-2 aip-1 aipl-1 aipr-1 air-1 air-2 alfa-1 alg-1 alg-3 alg-5 algn-10 algn-11 algn-12 algn-2 algn-5 algn-7 algn-9 alh-1 alh-12 alh-13 alh-2
alh-4 alh-5 alh-8 alkb-1 allo-1 alx-1 aly-3 amdh-1 amx-1 amx-2 anat-1 anc-1 ani-2 anoh-2 ant-1.1 aos-1 apa-2 apb-1 apc-1 apc-11 apc-17 apd-3 apl-1 apr-1 aps-2
aps-3 aqp-1 aqp-11 aqp-4 aqp-9 arc-1 ard-1 arf-5 argk-1 ari-1.1 ari-1.4 ari-2 ark-1 arl-8 arle-14 arp-1 arrd-12 arrd-15 arrd-23 arrd-24 arrd-27 arrd-28 arrd-3 arrd-6 arx-2
arx-4 arx-5 arx-7 asah-1 asah-2 ascc-1 asd-1 asg-1 asic-2 asm-1 asm-2 asm-3 asna-2 asp-12 asp-2 asp-3 asp-4 asp-5 asp-6 asp-7 asp-9 aspm-1 atad-3 atfs-1 atg-16.2
atg-18 atg-5 atg-9 atgp-1 ath-1 athp-1 atln-2 atn-1 atp-2 attf-2 attf-6 ave-1 avr-15 axl-1 B0001.2 B0019.2 B0024.11 B0024.15 B0035.18 B0035.3 B0041.8 B0205.13 B0205.4 B0205.5 B0205.9
B0207.6 B0207.9 B0212.6 B0218.5 B0222.1 B0222.5 B0228.6 B0228.7 B0228.9 B0238.13 B0238.15 B0244.10 B0244.4 B0244.5 B0244.6 B0244.7 B0244.9 B0250.18 B0272.4 B0273.1 B0280.7 B0280.9 B0281.1 B0281.3 B0281.6
B0294.1 B0303.7 B0310.3 B0334.10 B0334.13 B0336.12 B0336.7 B0361.9 B0365.9 B0379.6 B0391.3 B0393.5 B0403.5 B0410.3 B0416.2 B0432.10 B0432.9 B0454.8 B0495.7 B0507.15 B0507.7 B0507.9 B0511.12 B0554.3 B0563.18
B0564.6 B0564.9 bar-1 bath-1 bath-10 bath-19 bath-2 bath-25 bath-26 bath-27 bath-29 bath-3 bath-36 bath-37 bath-43 bath-44 bath-5 bath-7 baz-2 bbs-1 bbs-9 bcat-1 bckd-1A bcl-7 bec-1
bed-3 best-17 best-26 best-4 best-8 bet-2 bgal-1 bgnt-1.6 bgnt-1.7 bgnt-1.8 bli-1 blos-7 bltp-3B bre-2 bre-4 brf-1 bro-1 btb-1 btb-16 btb-19 btb-20 btb-6 btb-7 btb-9 btbd-10
btf-1 bud-13 bug-1 bus-1 bus-10 bus-12 bus-17 bus-22 bus-24 bus-4 bus-5 bus-6 bus-8 C01A2.2 C01A2.4 C01B10.11 C01B10.9 C01B4.6 C01B4.7 C01B4.8 C01C4.2 C01G10.4 C01G10.7 C01G12.16 C01G5.4
C01G5.5 C01G6.2 C01G6.3 C01G8.1 C02B10.4 C02D5.2 C02D5.4 C02E7.10 C02E7.8 C02F12.9 C02F4.4 C02F5.10 C02F5.13 C02F5.3 C02F5.5 C02H6.1 C03A3.1 C03A3.2 C03A3.3 C03A7.13 C03B1.7 C03C10.2 C03C10.7 C03C10.9 C03E10.1
C03F11.2 C03G6.17 C03G6.6 C03H12.1 C03H5.4 C03H5.6 C04A11.1 C04A11.2 C04A11.5 C04B4.1 C04C3.4 C04E12.5 C04E6.5 C04E7.1 C04E7.4 C04F1.1 C04F12.12 C04F12.16 C04F12.7 C04G2.10 C04G6.6 C04H4.1 C04H5.1 C05B5.1 C05B5.12
C05B5.17 C05B5.4 C05C10.2 C05C10.5 C05C10.7 C05C12.5 C05C12.6 C05C9.1 C05C9.2 C05C9.3 C05D11.13 C05D11.5 C05D12.2 C05D12.4 C05D9.7 C05G5.7 C06A1.6 C06A1.7 C06A5.12 C06A6.2 C06B3.1 C06B8.11 C06C3.9 C06C6.1 C06C6.6
C06E4.1 C06E4.2 C06E7.88 C06E8.5 C06H2.7 C07A4.2 C07A9.10 C07B5.8 C07C7.1 C07H4.1 C08A9.10 C08A9.3 C08B11.9 C08B6.10 C08B6.14 C08E3.14 C08E3.15 C08E8.11 C08E8.3 C08E8.5 C08E8.6 C08F1.6 C08F1.8 C08F11.1 C08F11.12
C08F11.2 C08F11.7 C08F8.9 C08H9.15 C08H9.16 C09B7.2 C09D4.4 C09E7.10 C09E7.5 C09F12.3 C09F5.1 C09G1.3 C09G1.4 C09G9.1 C09G9.8 C09H10.5 C09H5.1 C09H5.7 C10A4.1 C10A4.10 C10A4.13 C10A4.7 C10B5.1 C10B5.3 C10C6.3
C10E2.1 C10G11.1 C10G11.10 C10G8.8 C11D2.4 C11D2.7 C11E4.7 C11E4.8 C11G10.1 C11H1.5 C12D12.1 C12D8.13 C12D8.9 C13A2.12 C13B4.1 C13F10.5 C13G5.2 C14A11.2 C14A11.5 C14A11.6 C14A4.6 C14A4.7 C14A6.7 C14B1.2 C14B9.10
C14C11.1 C14C11.2 C14C6.12 C14C6.3 C14C6.7 C14E2.5 C14E2.7 C14H10.3 C15A11.7 C15B12.1 C15B12.2 C15C6.1 C15C6.3 C15C8.4 C15C8.8 C15F1.1 C15F1.2 C15F1.8 C15H11.1 C15H7.4 C15H9.3 C15H9.9 C16A11.10 C16A11.2 C16A11.3
C16A3.6 C16B8.2 C16B8.4 C16C10.13 C16C10.9 C16C2.4 C16C4.17 C16C8.11 C16C8.12 C16C8.16 C16C8.20 C16C8.21 C16C8.5 C16C8.8 C16C8.9 C16D9.4 C16D9.9 C16E9.1 C16E9.2 C17A2.3 C17A2.4 C17A2.7 C17B7.10 C17B7.3 C17B7.5
C17C3.13 C17C3.24 C17C3.3 C17D12.9 C17E4.1 C17E4.10 C17E4.19 C17E7.12 C17E7.9 C17H1.2 C17H11.1 C17H12.11 C17H12.12 C17H12.3 C17H12.6 C18A11.3 C18A11.6 C18A3.3 C18B2.4 C18C4.5 C18C4.7 C18D1.2 C18D11.10 C18D4.3 C18D4.4
C18E9.5 C18E9.7 C18G1.1 C18G1.8 C18H2.4 C18H7.1 C18H7.12 C18H7.13 C18H7.14 C18H7.6 C18H9.5 C23F12.4 C23G10.10 C23G10.11 C23G10.5 C23H3.2 C23H3.9 C23H5.15 C24A11.5 C24A11.6 C24A3.1 C24A3.9 C24B5.4 C24D10.6 C24H11.1
C24H11.2 C24H12.12 C24H12.2 C24H12.6 C24H12.7 C24H12.8 C25A11.2 C25A8.5 C25D7.9 C25E10.11 C25E10.4 C25F9.13 C25F9.2 C25F9.6 C25F9.8 C25G4.2 C25G4.7 C25H3.1 C25H3.16 C25H3.17 C25H3.8 C26B9.2 C26B9.3 C26B9.6 C26B9.7
C26C6.4 C26D10.3 C26D10.4 C26D10.6 C26E6.1 C26F1.3 C26G2.2 C26H9A.3 C27A2.8 C27A7.3 C27A7.8 C27A7.9 C27B7.6 C27B7.7 C27B7.9 C27C12.1 C27C12.4 C27C7.5 C27D6.1 C27D6.11 C27D6.3 C27D8.1 C27D8.3 C27D9.2 C27F2.10
C27F2.4 C27H2.2 C28C12.1 C28C12.12 C28D4.8 C28F5.1 C28G1.10 C28H8.2 C28H8.3 C29A12.6 C29F3.3 C29F3.7 C29F5.1 C29F7.1 C29F9.2 C29G2.6 C29H12.6 C30A5.4 C30B5.2 C30E1.2 C30E1.3 C30E1.7 C30E1.8 C30F12.2 C30F12.3
C30F12.5 C30G12.6 C30H6.12 C30H6.5 C30H6.9 C31A11.13 C31B8.1 C31B8.12 C31B8.16 C31E10.1 C31E10.4 C31H1.1 C31H2.3 C31H2.4 C31H5.5 C32B5.13 C32B5.6 C32B5.7 C32D5.7 C32D5.8 C32E12.4 C32E8.12 C32H11.11 C33A12.3 C33B4.2
C33D3.4 C33D3.5 C33D9.13 C33E10.5 C33E10.6 C33F10.1 C33F10.11 C33F10.12 C33F10.8 C33G3.4 C33H5.1 C34B2.11 C34B2.4 C34B7.1 C34C12.2 C34C12.6 C34C12.8 C34C12.9 C34C6.3 C34D1.4 C34E10.10 C34E10.9 C34E11.4 C34E11.7 C34F11.2
C34F6.9 C34G6.3 C34H4.2 C34H4.5 C35A5.3 C35A5.6 C35B1.2 C35B1.4 C35B1.8 C35B8.3 C35C5.8 C35D10.12 C35D10.7 C35D6.4 C35E7.10 C35E7.6 C35E7.9 C36B1.9 C36B7.3 C36B7.5 C36C5.12 C36C5.14 C36E6.8 C36E8.4 C36E8.6
C37A5.11 C37A5.5 C37A5.6 C37C3.11 C37E2.2 C37H5.13 C37H5.5 C38C3.7 C38C5.1 C38D4.7 C39B10.4 C39B10.7 C39B5.2 C39E9.8 C39F7.5 C39H7.4 C40A11.2 C40A11.4 C40C9.3 C40H1.9 C41C4.9 C41D11.3 C41D11.4 C41D7.1 C41G11.1
C41G6.12 C41G6.13 C41H7.9 C42D8.1 C43D7.7 C43D7.8 C43F9.11 C43F9.4 C43F9.5 C44B11.1 C44B7.5 C44B7.7 C44C1.6 C44C10.11 C44C10.12 C44C10.3 C44C10.6 C44C10.7 C44C11.6 C44E12.1 C44E4.5 C44F1.1 C44H4.6 C44H4.8 C44H9.5
C44H9.7 C45B11.6 C45G3.4 C45G9.10 C45G9.12 C45G9.14 C45G9.8 C45H4.18 C46A5.1 C46A5.4 C46C11.3 C46C2.3 C46E10.1 C46E10.2 C46F11.4 C46F11.6 C46F4.3 C46G7.1 C46G7.2 C46H11.10 C46H11.3 C46H3.2 C47E12.10 C47E12.12 C47E12.13
C47E12.9 C47E8.11 C47E8.9 C47G2.8 C48B4.10 C48B4.11 C48B4.13 C48B4.7 C48B6.2 C48B6.9 C48E7.1 C48E7.7 C49A9.2 C49A9.4 C49A9.6 C49C3.20 C49C3.6 C49C3.7 C49C3.8 C49G7.12 C49G7.6 C49H3.12 C49H3.4 C50B6.3 C50B6.7
C50B8.5 C50C3.1 C50D2.10 C50D2.2 C50E10.1 C50E3.13 C50E3.15 C50E3.2 C50F2.4 C50F2.5 C50F4.16 C50F4.4 C50F4.8 C50F4.9 C50F7.9 C50H11.13 C50H2.7 C52A11.5 C52B11.4 C52B9.4 C52E2.3 C52E2.4 C52E2.5 C52E4.7 C53A5.11
C53A5.16 C53A5.9 C53B4.2 C53B4.3 C53B7.2 C53B7.6 C53C11.1 C53C7.3 C53D5.1 C53D6.10 C53D6.11 C53D6.6 C53H9.2 C53H9.3 C54A12.3 C54C6.11 C54C8.12 C54D1.7 C54D10.10 C54D10.3 C54E10.10 C54E10.11 C54E10.3 C54E10.7 C54F6.17
C54F6.3 C54G7.1 C55A1.1 C55A1.15 C55A6.1 C55A6.3 C55A6.7 C55B6.1 C55B7.11 C55C2.3 C55C3.2 C55C3.3 C55C3.4 C55C3.8 C56C10.11 C56C10.7 C56E6.7 C56G2.15 C56G2.4 C56G7.2 cab-1 cah-2 cah-4 cal-1 cal-8
calu-1 cam-1 camt-1 cank-26 cap-1 capg-1 capg-2 car-1 cas-1 cat-2 cat-4 catp-4 catp-7 cbn-1 cbp-1 cbp-2 cbp-3 cbs-1 CC8.2 CC8.3 cca-1 ccar-1 ccb-1 ccch-1 ccch-2
cccp-1 ccct-1 ccd-5 ccdc-12 ccep-290 ccf-1 ccg-1 cct-1 cct-4 cct-6 CD4.1 CD4.5 CD4.8 cdc-14 cdc-26 cdc-37 cdc-42 cdh-1 cdh-8 cdh-9 cdk-2 cdk-9 cdka-1 cdkl-1 cdkr-3
cdo-1 cdt-1 CE7X_3.1 cec-1 cec-10 cec-5 cec-6 cec-8 ced-13 ced-3 ced-6 ced-7 ced-9 ceeh-1 ceh-1 ceh-100 ceh-13 ceh-16 ceh-17 ceh-18 ceh-19 ceh-31 ceh-33 ceh-36 ceh-37
ceh-38 ceh-39 ceh-40 ceh-48 ceh-5 ceh-53 ceh-54 ceh-63 ceh-75 ceh-76 ceh-79 ceh-81 ceh-82 ceh-86 ceh-91 cepr-104.3 ces-2 cest-12 cest-15 cest-16 cest-19 cest-29 cest-30 cest-31 cest-32
cest-35.1 cest-35.2 cest-4 cest-5.1 cest-7 cest-8 cest-9.2 cey-1 cey-4 cfap-20 cft-1 cfz-2 cgh-1 cgr-1 cgt-2 chaf-1 chch-3 chd-3 che-10 che-14 che-2 che-3 chil-10 chil-14 chil-16
chil-2 chil-21 chil-22 chil-27 chil-28 chil-4 chil-5 chil-7 chil-8 chil-9 chk-1 chkr-2 chmp-7 chpf-2 chs-1 chs-2 chtb-3 chts-1 chup-1 chw-1 ciao-1 cif-1 cisd-1 cisd-3.2 cka-2
ckb-4 ckk-1 ckr-1 cku-80 cla-1 clc-1 clc-10 clc-14 clc-15 clc-17 clc-18 clc-19 clc-23 clc-25 clc-33 clc-7 cld-1 cle-1 clec-103 clec-104 clec-105 clec-108 clec-11 clec-110 clec-114
clec-120 clec-131 clec-135 clec-139 clec-146 clec-148 clec-157 clec-158 clec-159 clec-163 clec-166 clec-167 clec-17 clec-171 clec-176 clec-179 clec-180 clec-182 clec-184 clec-187 clec-189 clec-191 clec-195 clec-20 clec-202
clec-203 clec-204 clec-205 clec-206 clec-208 clec-209 clec-213 clec-214 clec-217 clec-218 clec-219 clec-221 clec-222 clec-223 clec-225 clec-228 clec-230 clec-231 clec-232 clec-248 clec-249 clec-250 clec-251 clec-257 clec-259
clec-26 clec-262 clec-266 clec-28 clec-29 clec-3 clec-36 clec-39 clec-4 clec-45 clec-46 clec-47 clec-48 clec-5 clec-51 clec-52 clec-54 clec-57 clec-58 clec-6 clec-64 clec-68 clec-7 clec-70 clec-71
clec-83 clec-87 clec-88 clec-93 clec-94 clec-95 clh-2 clh-3 clh-5 clic-1 clip-1 clk-2 cln-3.1 clp-10 clp-2 clp-4 clp-7 clpf-1 clpr-2 cls-1 cls-2 cls-3 clx-1 cmtr-1 cmtr-2
cnc-11 cnc-4 cnc-7 cnd-1 cng-3 cnk-1 cnnm-1 cnnm-2 cnnm-4 cnnm-5 cnp-3 cnx-1 coa-3 coa-6 cog-1 cogc-3 cogc-4 cogc-5 cogc-6 col-101 col-108 col-109 col-111 col-114 col-116
col-118 col-125 col-129 col-13 col-131 col-133 col-137 col-144 col-150 col-152 col-153 col-159 col-162 col-167 col-168 col-171 col-172 col-178 col-181 col-184 col-19 col-2 col-20 col-33 col-37
col-40 col-43 col-45 col-50 col-58 col-60 col-61 col-62 col-63 col-65 col-68 col-69 col-7 col-76 col-78 col-85 col-86 col-87 col-91 col-93 col-94 col-97 col-98 col-99 comt-5
copa-1 copb-1 copg-1 coq-3 coq-5 coq-6 coq-8 cor-1 cox-10 cox-4 cox-5A cox-6B cpb-3 cpd-1 cpf-1 cpf-2 cpg-18 cpg-2 cpg-22 cpg-4 cpg-7 cpg-8 cpi-1 cpi-2 cpl-1
cpn-2 cpna-1 cpna-2 cpr-3 cpr-8 cps-6 cpsf-1 cpt-2 cpt-5 cri-2 cri-3 crim-1 crml-1 crn-3 crn-4 crn-6 crn-7 csk-1 csn-1 csn-4 csp-2 cst-2 ctdh-1 ctf-18 ctg-1
ctg-2 cth-1 ctns-1 cts-1 ctsa-1.1 ctsa-2 ctsa-3.2 ctsa-4.1 ctsa-4.2 cuc-1 cul-4 cul-6 cup-14 cup-16 cup-2 cup-5 cut-4 cuti-1 cutl-1 cutl-10 cutl-11 cutl-12 cutl-13 cutl-18 cutl-2
cutl-23 cutl-25 cutl-26 cutl-29 cutl-3 cwf-19L2 cyb-2.2 cyc-1 cyc-2.1 cyc-2.2 cye-1 cyk-1 cyk-3 cyk-4 cyl-1 cylc-1 cyn-1 cyn-10 cyn-13 cyn-16 cyn-3 cyn-7 cyn-9 cyp-13A1 cyp-13A10
cyp-13A12 cyp-13A6 cyp-13B1 cyp-14A1 cyp-29A2 cyp-31A2 cyp-31A3 cyp-31A5 cyp-32B1 cyp-33A1 cyp-33C12 cyp-33C2 cyp-33C3 cyp-33C9 cyp-34A2 cyp-34A8 cyp-36A1 cyp-37A1 cysl-1 cytb-5.1 cytb-5.2 D1005.4 D1005.5 D1005.6 D1007.10
D1007.15 D1007.4 D1007.8 D1014.4 D1022.9 D1037.1 D1046.16 D1046.2 D1046.4 D1053.3 D1054.1 D1054.10 D1065.3 D1079.1 D1081.3 D1081.6 D1086.11 D1086.5 D1086.7 D2005.3 D2005.6 D2007.2 D2007.3 D2023.3 D2023.4
D2030.8 D2045.5 D2062.13 D2092.4 D2096.11 D2096.12 D2096.13 D2096.5 D2096.6 D2096.7 daam-1 daao-1 dab-1 dac-1 daf-12 daf-18 daf-2 daf-22 daf-25 daf-36 daf-41 daf-6 daf-7 daf-8 dao-4
dap-1 dat-1 dbd-13 dbd-16 dbd-3 dbd-7 dbn-1 dbr-1 DC2.5 dcap-2 dcar-1 dcs-1 dct-10 dct-13 dct-14 dct-18 ddl-3 ddo-1 ddr-1 ddx-17 ddx-19 ddx-52 deb-1 decr-1.2 decr-1.3
deg-1 deg-3 del-4 del-5 del-6 del-8 denn-4 deps-1 der-2 des-2 dgk-1 dgs-1 dhc-1 dhc-4 dhhc-11 dhhc-12 dhhc-13 dhhc-14 dhhc-4 dhrs-4 dhs-1 dhs-13 dhs-15 dhs-17 dhs-21
dhs-23 dhs-4 dhs-7 dhs-9 dhsl-4 dib-1 dif-1 dis-3 dkf-2 dlat-2 dlc-3 dlc-4 dld-1 dlst-1 dmd-8 dmsr-1 dmsr-11 dmsr-13 dmsr-14 dmsr-15 dmsr-16 dmsr-3 dmsr-5 dmsr-9 dnc-2
dnc-3 dnc-4 dnj-12 dnj-18 dnj-19 dnj-22 dnj-25 dnj-27 dnj-3 dnj-30 dnj-9 dnpp-1 dod-18 dod-19 dod-21 dod-23 dod-24 dod-3 dod-6 dohh-1 dop-1 dop-2 dos-1 dos-2 dot-1.1
dpf-1 dpf-2 dpf-6 dpff-1 dph-2 dph-5 dph-6 dpt-1 dpy-1 dpy-11 dpy-14 dpy-18 dpy-21 dpy-27 dpy-4 dpy-7 drag-1 drap-1 dre-1 drh-3 drl-1 dro-1 dsb-2 dsb-3 dsbn-1
dsh-1 dsl-1 dsl-2 dsl-4 dsl-6 duo-3 dur-1 dus-2 dvc-1 dyci-1 dyf-18 dyf-19 dyf-3 dyf-7 dyla-1 dylt-3 dyn-1 E01A2.8 E01B7.2 E01G4.3 E01G6.1 E02C12.11 E02C12.12 E02C12.8 E02D9.1
E02H1.5 E02H4.8 E02H9.7 E03G2.1 E03H12.7 E03H12.9 E03H4.11 E03H4.2 E03H4.8 E04F6.10 E04F6.15 E04F6.6 E04F6.8 eaf-1 ears-2 eat-16 eat-18 eat-2 eat-20 eat-6 ebax-1 ebp-1 ech-5 ech-7 eco-1
edc-3 edc-4 EEED8.12 EEED8.15 EEED8.2 EEED8.4 eef-1B.2 eef-1G eef-2 efhc-1 efk-1 efn-3 efsc-1 EGAP1.1 EGAP2.1 egc-2 egc-3 egg-4 egl-17 egl-18 egl-2 egl-23 egl-30 egl-38 egli-1
ego-1 ego-2 egrh-3 ehbp-1 ehn-3 ehs-1 eif-2alpha eif-2Balpha eif-2Bbeta eif-2Bdelta eif-2D eif-3.C eif-3.G eif-3.H eif-3.I eif-3.J eif-3.K eif-4A3 eipr-1 ekl-4 ekl-6 ekl-7 elc-1 elf-1 ell-1
elli-1 elo-1 elo-4 elo-5 elo-7 elpc-2 elpc-3 elt-1 elt-3 elt-4 emb-8 emb-9 emc-1 emc-2 emg-1 emr-1 emre-1 end-1 endu-2 enri-1 ent-1 ent-3 ent-5 ent-6 enu-3.2
eor-1 epac-1 epg-7 epg-8 epg-9 epic-2 eral-1 erd-2.2 ergi-2 ergo-1 erh-1 eri-3 eri-6 eri-7 ero-1 erp-44.1 erp-44.3 etfa-1 etfr-1 ethe-1 ets-4 eva-1 exc-4 exc-7 exh-1
exl-1 exoc-7 exos-1 exos-4.1 eya-1 F01D5.1 F01D5.2 F01D5.3 F01D5.5 F01E11.17 F01E11.3 F01F1.14 F01G10.5 F01G10.6 F01G12.1 F01G4.4 F02A9.1 F02A9.7 F02C12.3 F02C9.1 F02D10.2 F02D8.1 F02D8.4 F02E9.5 F02E9.7
F02H6.2 F02H6.71 F07B10.7 F07B7.2 F07C3.3 F07C3.9 F07C4.10 F07C6.3 F07E5.7 F07F6.7 F07G11.1 F07G11.7 F07G6.9 F07H5.13 F08D12.2 F08D12.4 F08F8.7 F08G12.1 F08G12.11 F08G2.4 F08G2.7 F08G2.8 F08G5.3 F09A5.3 F09B12.3
F09B12.7 F09B9.4 F09C11.1 F09C6.13 F09C6.14 F09E10.5 F09E5.12 F09E5.7 F09E5.8 F09F7.5 F09G2.1 F09G2.2 F09G8.7 F10A3.16 F10B5.2 F10C1.1 F10C1.3 F10C1.8 F10C2.3 F10D11.2 F10D11.3 F10D2.10 F10D2.12 F10D7.3 F10E7.1
F10E7.2 F10E7.5 F10E7.6 F10E9.10 F10E9.11 F10E9.3 F10G2.1 F10G2.7 F10G7.10 F11A10.5 F11A5.13 F11A5.15 F11A5.16 F11A5.5 F11A5.6 F11A5.9 F11A6.15 F11C1.4 F11C3.1 F11C7.6 F11D11.4 F11D11.6 F11D5.1 F11D5.5 F11E6.8
F11F1.1 F11F1.8 F11G11.13 F11G11.14 F12A10.6 F12E12.2 F12E12.3 F12E12.6 F13A2.10 F13A2.9 F13A7.7 F13B12.2 F13B12.4 F13C5.2 F13C5.5 F13E6.2 F13E9.11 F13G3.10 F13H10.3 F13H10.6 F13H10.8 F13H6.5 F13H8.12 F14B6.2 F14B6.6
F14B8.4 F14B8.6 F14D2.19 F14D2.7 F14D2.8 F14D7.6 F14E5.2 F14E5.8 F14F3.5 F14F7.7 F14F8.14 F14F8.9 F14F9.5 F14F9.6 F14H12.2 F14H12.3 F14H12.8 F14H3.14 F14H3.15 F14H3.5 F14H8.8 F15A4.2 F15B10.3 F15D3.4 F15D3.5
F15D3.9 F15E6.10 F15E6.4 F15E6.5 F15E6.6 F15G9.2 F15G9.5 F15H10.10 F15H10.7 F15H10.9 F15H9.1 F16A11.1 F16B12.1 F16B12.5 F16B12.7 F16B3.2 F16B4.2 F16B4.3 F16B4.4 F16B4.5 F16D3.6 F16F9.1 F16F9.3 F16F9.4 F16G10.1
F16G10.13 F16G10.6 F16H6.10 F16H6.3 F16H6.8 F16H6.9 F17B5.1 F17B5.10 F17B5.4 F17B5.6 F17B5.8 F17C11.1 F17C11.6 F17C8.7 F17E9.5 F17H10.1 F17H10.2 F17H10.4 F18C5.10 F18E3.11 F18E9.1 F18E9.7 F18G5.6 F18H3.1 F18H3.4
F19B10.10 F19B10.13 F19B10.3 F19B2.5 F19C7.2 F19C7.3 F19C7.4 F19C7.5 F19D8.2 F19G12.3 F19G12.4 F20A1.6 F20A1.8 F20B6.1 F20B6.4 F20B6.5 F20C5.5 F20C5.6 F20D12.7 F20D6.12 F20D6.8 F20G2.1 F20G2.3 F20G2.5 F20G2.6
F21A3.11 F21A3.2 F21C10.1 F21C10.13 F21D12.2 F21D5.3 F21D5.6 F21D9.1 F21D9.11 F21D9.3 F21F3.2 F21G4.1 F21G4.3 F22B3.10 F22B3.5 F22B5.10 F22B5.6 F22B7.1 F22D3.5 F22E5.13 F22E5.17 F22E5.20 F22E5.21 F22E5.8 F22E5.9
F22F4.4 F22F7.7 F22G12.8 F22H10.1 F22H10.2 F22H10.3 F22H10.4 F22H10.6 F23A7.8 F23C8.11 F23C8.13 F23D12.10 F23D12.11 F23D12.2 F23D12.3 F23F1.10 F23F1.2 F23F1.4 F23F1.6 F23G4.1 F23H11.7 F25A2.1 F25B4.4 F25B4.8 F25B5.5
F25D1.5 F25E5.1 F25E5.8 F25G6.8 F25H2.12 F25H5.2 F25H5.7 F25H8.2 F26A1.7 F26A1.8 F26A3.5 F26B1.8 F26C11.1 F26C11.3 F26D11.1 F26D11.2 F26D2.13 F26D2.15 F26D2.16 F26F12.8 F26F2.10 F26F2.13 F26F2.2 F26F2.4 F26F2.5
F26F2.7 F26F2.9 F26G1.1 F26G1.10 F26H9.5 F27C1.11 F27C1.13 F28A10.2 F28B1.3 F28B1.9 F28B12.1 F28B4.1 F28B4.4 F28C10.1 F28C10.3 F28D1.6 F28F5.4 F28F5.6 F28F8.7 F28F9.2 F28G4.3 F28H6.4 F28H6.8 F28H7.2 F29D10.3
F29F11.20 F30A10.13 F30A10.2 F30F8.10 F30F8.9 F31B9.2 F31D4.2 F31D4.5 F31D5.2 F31D5.6 F31E3.12 F31E9.6 F31F4.1 F31F7.2 F31F7.3 F32A11.1 F32A7.8 F32B5.1 F32B5.3 F32B5.7 F32B6.4 F32D1.3 F32D8.14 F32D8.2 F32D8.4
F32D8.5 F32E10.5 F32E10.9 F32H2.12 F32H2.7 F33C8.2 F33D11.1 F33D11.2 F33D11.6 F33D11.7 F33E2.5 F33G12.3 F33G12.7 F33H12.1 F34D10.4 F34D10.8 F34H10.4 F35A5.2 F35A5.8 F35B12.10 F35C11.2 F35C11.3 F35C5.3 F35C5.4 F35C8.5
F35C8.8 F35C8.9 F35D11.3 F35D11.4 F35D2.1 F35E12.2 F35E12.6 F35E12.9 F35E2.5 F35E8.1 F35E8.4 F35E8.6 F35E8.7 F35F10.1 F35F11.2 F35G12.12 F35G12.7 F35G2.3 F35H10.10 F35H10.5 F35H10.6 F35H12.5 F35H8.1 F35H8.2 F36A2.10
F36A2.2 F36A4.11 F36A4.4 F36D1.13 F36D1.14 F36D3.1 F36D4.1 F36F12.4 F36F2.1 F36F2.2 F36F2.8 F36G3.1 F36G3.2 F36G9.7 F36H1.12 F36H12.14 F36H12.15 F36H5.10 F36H5.14 F36H5.4 F36H9.1 F36H9.5 F36H9.8 F37A4.1 F37A8.5
F37B12.3 F37C12.10 F37C12.14 F37C12.18 F37H8.2 F37H8.5 F37H8.7 F38A1.15 F38A1.6 F38A1.8 F38A5.6 F38A5.8 F38B2.6 F38B7.10 F38C2.1 F38E9.1 F38H12.5 F39B2.5 F39C12.1 F39D8.3 F39E9.1 F39F10.2 F39F10.3 F39F10.5 F39G3.3
F39H11.1 F39H12.1 F40A3.2 F40A3.3 F40A3.4 F40A3.7 F40C5.1 F40E3.7 F40F4.7 F40G9.17 F40G9.5 F40G9.6 F40G9.8 F40H6.2 F41B4.3 F41B5.1 F41C3.1 F41C3.11 F41C3.6 F41C3.7 F41C3.8 F41C6.4 F41C6.6 F41D3.6 F41D3.8
F41D9.2 F41E6.1 F41E6.12 F41E6.15 F41E6.5 F41E6.8 F41F3.3 F41F3.8 F41H10.5 F42A6.6 F42A9.6 F42C5.4 F42D1.4 F42F12.14 F42G2.5 F42G2.7 F42H10.3 F42H10.6 F43C11.11 F43C11.8 F43E12.1 F43E2.1 F43E2.11 F43G6.7 F43G6.8
F43H9.3 F44A2.5 F44A2.7 F44B9.9 F44D12.8 F44E2.4 F44E2.8 F44E2.9 F44E5.15 F44E5.2 F44E5.3 F44E7.9 F44G3.7 F44G4.3 F44G4.7 F45D11.5 F45D3.2 F45D3.3 F45E1.4 F45E10.2 F45E12.6 F45E4.5 F45E6.1 F45F2.9 F46A8.11
F46A8.7 F46B3.23 F46B3.7 F46B6.13 F46B6.2 F46B6.6 F46C5.1 F46C5.2 F46C5.9 F46C8.1 F46C8.3 F46E10.18 F46F11.8 F46F2.4 F46F3.3 F46F5.10 F46F5.11 F46F5.12 F46F5.13 F46F5.15 F46G10.1 F46G11.4 F46H5.5 F47B10.9 F47B3.1
F47B3.3 F47B3.4 F47B3.6 F47B8.10 F47B8.13 F47B8.14 F47B8.2 F47B8.5 F47C12.12 F47C12.6 F47C12.7 F47D12.3 F47D2.11 F47E1.2 F47E1.4 F47F2.1 F47G4.5 F47G6.3 F48A11.4 F48B9.8 F48C1.9 F48C5.2 F48D6.4 F48E3.6 F48E3.9
F48E8.3 F48E8.8 F48F5.6 F48F7.5 F48G7.7 F48G7.8 F48G7.9 F49A5.10 F49B2.6 F49C12.1 F49C12.11 F49C12.12 F49C12.4 F49C12.6 F49C12.9 F49D11.3 F49D11.4 F49D11.6 F49E11.2 F49E12.10 F49E12.7 F49E2.2 F49F1.12 F49F1.7 F49F1.9

Transcription factor: nsy-7 (Transcription factor nsy-7)
